# PTPN18 (protein tyrosine phosphatase non-receptor type 18)

Organism: Homo sapiens
Source: TFLink, small- and large-scale evidence

Targets (86):
ABT1, ACADVL, AHCTF1, ALOXE3, ANG, B4GAT1, BCAR3, BOD1, C2orf42, CCDC107, CDC123, CDCA3, CDKL4, CFAP418, CGB1, CGB2, COPB2, CRTC2, CTNS, DPP9, ERCC1, FEM1A, FMC1, GABARAPL1, GSTA4,
H4C1, HES7, HJV, HMGN4, HNRNPK, HSPA6, ILF2, KNL1, LASP1, LRP3, MAP1LC3B, MCRIP2, MDM2, MED16, METTL26, MYC, MYNN, NCOA7, NDUFS7, NIPA2, NTSR2, PARP2, PCGF2, PDCD10, PEMT,
PEX3, PLEKHG2, PLXDC1, POLG, POLR3E, PPEF1, PPP6R3, PRMT5, PSMB3, RAC1, RANBP10, RB1, RNASE11, RNASE4, SACM1L, SAT1, SERPINI1, SHF, SLC27A4, SLC7A2, SMARCC2, SMU1, SYNGR4, TIA1, TMEM259,
TP53, TRAPPC14, TRIM41, TRIM7, TSNAXIP1, UNK, USP48, WBP4, ZNF337, ZNF70, ZNF839
